negative regulation of telomere maintenance via recombination
Danio rerio, Gene Ontology annotations

Any process that stops, prevents, or reduces the frequency, rate or extent of a recombinational process involved in the maintenance of proper telomeric length.

Identifier: GO:0032208
Synonyms: down regulation of telomere maintenance via recombination; down-regulation of telomere maintenance via recombination; downregulation of telomere maintenance via recombination
Parent terms: is a negative regulation of telomere maintenance; is a regulation of telomere maintenance via recombination; is a negative regulation of mitotic recombination; is a negative regulation of DNA recombination at telomere
Regulates: negatively regulates telomere maintenance via recombination
Aspect: biological process
Evidence codes: IBA biological aspect of ancestor

Genes annotated directly (1):
- terf2 (telomeric repeat binding factor 2): involved in, IBA
